# regulation of pathway-restricted smad protein phosphorylation

Organism: Homo sapiens
Source: Harmonizome dataset GO Biological Process Annotations
Set type: biological process
Association: gene-biological process associations from curated gene annotations
Measurement: association by literature curation

Any process that modulates the rate, frequency or extent of pathway-restricted SMAD protein phosphorylation. Pathway-restricted SMAD proteins and common-partner SMAD proteins are involved in the transforming growth factor beta receptor signaling pathways. (Gene Ontology, GO_0060393)

Genes (58):
BMP15 PBLD GDF15 BMPR2 HFE GREM1 ACVR2A ACVR1 ACVR1B TGFB3 RBPMS TGFBR1 LDLRAD4 CSNK2B SMAD7 INHBB TGFB1 GDF9 TTK NODAL MSTN SMAD6 DAB2 DKK1 BMP10
PMEPA1 GDF3 BMP5 GDF1 INHA BMPER GDF2 GDF7 BMP3 BMP6 BMP7 ACVRL1 INHBC BMP2 BMP4 GDF11 NOG TGFB2 BMPR1A LEFTY2 INHBE GDF5 GDF10 SNX25 ENG
BMP8A INHBA PIN1 LEFTY1 GDF6 SMAD4 BMP8B STRAP

Link: http://amigo.geneontology.org/amigo/term/GO:0060393
